Organism: Homo sapiens
Source: Enrichr library Rummagene transcription factors
Set type: gene sets mined from supplementary tables of open-access papers
Resource: https://rummagene.com/

Genes (97):
ABR, ACTN4, AGO2, AGO4, AGTPBP1, AKAP10, AKT1, APC, ARID3B, ARSG, ASAP1, BECN1, BLTP3B, BRD3, CBL, CHFR, CHUK, CLIP1, CPD, DNAJC3, DNM2, DOCK11, E2F3, EP300, FAM168A,
FBXL20, FOXJ2, FOXO3, GAPVD1, GNAQ, GOLGA2, GSK3B, HIPK1, HIPK3, IDS, KATNIP, KIAA0232, KIDINS220, LPGAT1, LRRFIP1, MAML1, MAN2A2, MAN2B2, MED13L, MON1B, MSN, MYO9B, NCBP3, NCOA1, NCOA6,
NHSL2, NR3C1, NUFIP2, PHF2, PHF20L1, PIAS1, PIK3R5, PLCB2, PLEKHM1, PLEKHM3, PPFIA1, RAB5B, RAPGEF2, RBMS1, RELL1, RNF40, ROCK1, SAP130, SEL1L, SF3A1, SH3KBP1, SLAIN2, SLK, SLMAP, SNX13,
SOS2, SP3, STRN, SYNJ1, TACC1, TAOK3, TIRAP, TMEM65, TMX4, TNRC18, TYK2, UBE4A, UBE4B, UGGT1, WDR26, WDR47, WNK1, ZNF281, ZNF384, ZNF516, ZNF687, ZSWIM8

Set: PMC4580625-pone.0138726.s006.xlsx-Immune Molecular modules-FOXJ2 Mod FOXJ2
Study: PMC4580625
